# MSX1 (msh homeobox 1)

Organism: Homo sapiens
Source: ChEA3 tissue library, innate immunity
Content: genes co-expressed with the factor in samples of this tissue

Co-expressed genes (300):
KLLN, BCDIN3D, SCUBE1, RP11-43P5.1, PDGFA, EMX2, CHST5, GPR85, LMO3, EMP2, PPM1N, MTHFD2P1, LRRC39, CD47, CYCSP35, RET, PSG2, RP4-775C13.3, DAW1, PCNX2, MMACHC, RP11-113I24.1, AC073055.2, RAD9A, RPGRIP1,
CTC-479C5.12, PHKG1, TARDBPP1, DCUN1D3, MYOG, TREH, BCORP1, CPSF1P1, OR8B5P, RPLP0P2, SNX22, AC091493.1, ADIRF, ISG15, PGBD5, INAFM1, RP11-435I10.4, LENG9, EFR3B, BMP8A, RNASEK-C17orf49, UBASH3B, SIL1, RNASEH2B, RP11-473P24.2,
LIMS2, UBTFL9, ACSM5, TNS2, HAPLN4, TRIM72, RP4-583P15.15, PERM1, ZNF333, ATP6V1C2, CTC-260F20.3, CNTD1, RP11-49K24.9, RHCG, TREM2, HNRNPA1P40, A2M, ZSWIM1, CDKL1, BLACE, HES4, DDX52, COA8, TIMP3, GFI1B,
FOXH1, BAG1, GPR42, DLEC1, AANAT, PMFBP1, SPSB1, YIPF2, APOL2, GPATCH2, ZNF75BP, RIMBP3C, CAPN12, ARID5A, RNF128, ZPR1, MATK, SSTR2, AAMDC, PCDH9, GCGR, RHBDL2, TIMM50, GCM1, CTD-2521M24.13,
HMGN1P14, RPL3P4, SHISA9, ISG20, SNCG, RP11-468E2.4, RP11-710M11.1, THAP3, GAMT, ATF7IP2, PET100, TMEM79, KLHL34, NPFF, KCNJ3, STK3, GBP1P1, SELENOO, HSCB, ARMC5, CCDC200, STAT5A, NANS, TMEM54, COX17,
CDC42EP2, THRB, ATP5F1E, BATF, PRDM7, ACOX3, BTBD9, SFXN2, LPL, BP-21264C1.1, TMEM200B, STX5, RPL17-C18orf32, DEFB1, RP9, AKIP1, DDIT4L, LCN6, L2HGDH, GPR37L1, MRPS24, BBLN, A1BG, CTD-2192J16.22, MZT2B,
FXYD1, TMEM63B, LY6K, RP11-315D16.2, HPGDS, FGF18, PRR5, MCRIP1, PTCD1, GDPGP1, UPP1, ARID3A, BGLAP, C19orf12, GADD45G, TNFSF9, TEN1-CDK3, RGS20, ARMCX7P, PLXDC2, HNRNPA1P54, ITIH4, SLC6A7, NDUFA9, ADAD2,
ATP5ME, DEGS2, OGFR, APOBEC3F, PTGIR, SYCE1L, PIGR, SAMD11, PGBD4, ROMO1, CINP, ST18, PCDHGA10, FGF23, MRPL14, CTD-3088G3.8, MRPL23, DNAAF1, LTC4S, LY96, PSEN2, TNNC2, TMSB10, RP5-892F13.2, ACTN2,
MYOZ1, TMEM184A, COMMD4, S100A3, MOB2, CHIT1, SH2D3A, RP3-425C14.7, ELOB, KNOP1P3, EHD1, H3C6, SHFL, COPS9, EXOC3L1, SOCS2, RPL34P17, ATOX1, ABCA1, ETV7, PARD6B, EXD3, RHOC, ADPRH, BCAM,
PHPT1, PML, NABP1, NOD1, NENF, POLR2L, ZNF526, RPS19, SPRED1, RP11-574K11.31, IFI27L2, FBXL8, HSPB8, LYRM4, GJA9, TSSC4, SINHCAFP3, C11orf96, HLX, NDUFB1, NDUFS6, NECTIN2, CCL3, C7orf25, ABCD1,
RPLP2, ZBTB42, CCDC152, MAP2K2, KCNIP3, ARX, FFAR3, RP11-87C12.2, NPM2, FAM110D, NDUFA3, CCL5, ANGPTL4, CCDC9, AC008686.1, CST6, BANP, TRAPPC6A, TMPRSS13, GCNT4, MRPL54, C1QTNF12, RNF223, PPP2R2D, NDUFA2,
RP11-10O17.1, LYSMD4, NEURL3, LRRC69, YBEY, ESS2, LMF1, ETV3L, MYO3B, APOL1, WDR13, CLBA1, NUDT1, CLCF1, DDTL, KRTCAP3, ZNF579, RP11-46B11.2, COX7A1, FRG1CP, NDUFA11, GPR132, RP4-775C13.2, OXTR, C16orf89
